# extrinsic component of endoplasmic reticulum membrane

Organism: Dictyostelium discoideum
Source: Gene Ontology annotations
Aspect: cellular component
Evidence codes: ISS sequence or structural similarity

The component of the endoplasmic reticulum membrane consisting of gene products and protein complexes that are loosely bound to one of its surfaces, but not integrated into the hydrophobic region.

Genes annotated directly (1):
- DDB_G0277149 (hypothetical protein): located in, ISS

Identifier: GO:0042406
Synonyms: extrinsic to ER membrane
Parent terms: is a extrinsic component of organelle membrane; part of endoplasmic reticulum membrane
